Organism: Mus musculus
Source: Mouse Genome Informatics, Mammalian Phenotype annotations of single-gene genotypes

Genes whose perturbation gives this phenotype (3):
- Lox (lysyl oxidase): Lox<tm1Ikh>/Lox<tm1Ikh> PMID:12473682
- Mrtfb (myocardin related transcription factor B): Mrtfb<tm1.1Msp>/Mrtfb<tm1.1Msp> PMID:22899851
- Tll1 (tolloid-like): Tll1<tm1Dgr>/Tll1<tm1Dgr> PMID:10331975

Phenotype: abnormal descending thoracic aorta morphology
any structural anomaly of the part of the aorta that extends from the arch of the aorta to the diaphragm, and from which arises numerous branches that supply oxygenated blood to the chest cage and the organs within the chest
Identifier: MP:0009868
Parent terms: is a abnormal descending aorta morphology; is a abnormal thoracic aorta morphology
